GO term: negative regulation of oligodendrocyte apoptotic process
Species: Sus scrofa
Database: Gene Ontology annotations
Description: Any process that stops, prevents or reduces the frequency, rate or extent of oligodendrocyte apoptotic process.
Identifier: GO:1900142
Synonyms: down regulation of oligodendrocyte apoptotic process; down-regulation of oligodendrocyte apoptotic process; downregulation of oligodendrocyte apoptotic process
Parent terms: is a negative regulation of glial cell apoptotic process; is a regulation of oligodendrocyte apoptotic process
Regulates: negatively regulates oligodendrocyte apoptotic process
Aspect: biological process
Evidence codes: IEA electronic annotation

Genes annotated directly (1):
- GAS6 (growth arrest specific 6): involved in, IEA
